Antechinus leo: curated Gene Ontology annotations
Source: UniProt-GOA
Evidence codes: ISS sequence or structural similarity

mitochondrial inner membrane (cellular component, GO:0005743)
- MT-CYB (Cytochrome b): located in, ISS
